# TG(22:5(4Z,7Z,10Z,13Z,16Z)/14:1(9Z)/18:4(6Z,9Z,12Z,15Z))

Organism: Homo sapiens
Source: Harmonizome dataset HMDB Metabolites of Enzymes
Set type: metabolite
Association: protein-metabolite associations by manual literature curation
Measurement: association by literature curation

Genes (34):
PNLIPRP2, MOGAT3, APOB, LIPA, LIPE, DGAT2, CETP, LPL, PNLIPRP1, CEL, CES1, LIPC, LIPF, APOC3, MTTP, APOE, MOGAT2, CPT2, SLC27A1, PNLIP, LIPG, CPT1B, PNPLA3, DGAT1, MOGAT1,
CD36, APOA1, PNPLA4, PLB1, APOA5, CPT1A, P4HB, APOA4, MGLL

Link: http://www.hmdb.ca/metabolites/HMDB54967
